Gene list: Gingival fibromatosis 3
Species: Homo sapiens
Database: Enrichr library Rare Diseases GeneRIF ARCHS4 Predictions
Set type: genes associated with a disease
Resource: https://www.ncbi.nlm.nih.gov/gene/about-generif

Genes (200):
TNS3, ARHGAP31, CD68, PPP1R9B, ZDHHC5, NUCB1, TNFRSF1A, BACH1, ZDHHC7, ZNF710, ITGAM, SIGLEC9, PPP1R12C, CAPN2, PPM1M, MYH9, ISY1-RAB43, H6PD, FLNA, IL6ST, STK40, SLC6A6, APOBR, IFNGR2, LIMK2,
ACTR2, IL13RA1, MYOF, OGFRL1, WDR1, ATRN, ARHGEF2, TLR2, TLR8, SEPTIN9, TBC1D2, ACTN1, SLC16A3, SPI1, WDR81, BCL6, VASP, ARAP1, THEMIS2, PBX2, TIMP2, DENND5A, HCK, ITGAX, FNDC3B,
PPARD, TNFRSF1B, CTDSP2, TGFBR2, MYO9B, GAA, MCL1, SUN2, TMBIM1, NADK, SH2B3, LRRC25, MGAT1, CEBPB, VSIR, CAST, TBC1D2B, GNAI2, PIK3R5, NIBAN2, RXRA, PSAP, AOAH, ENG, NDST1,
PACSIN2, TGOLN2, WDTC1, PLEKHO2, FURIN, LILRB2, TPCN1, MICAL2, IQSEC1, BCL3, PILRA, EFHD2, FN1, PLCB2, CDC50A, CTDSP1, CHMP4B, KLF13, NFAM1, PHC2, SKI, SIRPA, CSGALNACT2, ZYX, PICALM,
ANXA11, RRBP1, OGFR, IL17RA, HIVEP2, TFE3, TPP1, TRIM25, CHST15, ITM2B, ECE1, CD4, SH3BP5L, TMEM127, STAT6, FMNL1, MPEG1, RAPGEF1, TECPR2, IGF2R, ANO6, FOSL2, LRP10, LAMC1, IL4R,
SNX9, ATXN7L3, FGR, CD300LB, NOTCH2, TLR4, SLC15A3, CSF2RB, PARP4, MAPKAPK2, LRP1, C5AR1, CYBB, ZBTB4, TNIP1, ADGRE5, IQGAP1, APLP2, GASK1B, ELL, TRIM8, DYSF, TLN1, MVP, ARHGEF11,
SNX18, SMAP2, PLXND1, ELF4, PRKCD, MAP3K3, CSF1R, PPP1R18, RIN3, FCGRT, MAN2B1, OSCAR, ADAM8, LAMP1, MINK1, MSN, MMP14, PTPRJ, CCR1, TRAPPC10, TCIRG1, GRN, KHNYN, CTSZ, LILRB3,
CHPF2, ARRB2, TOM1, MYO1F, KIF13A, ITGB1, AHNAK, PLEKHM2, TPM4, EMILIN2, TEP1, N4BP1, PXN, PCNX1, NCF2, LASP1, PNPLA6, SECTM1, LITAF, SH3BP1, CTSS, SBNO2, GNS, EHBP1L1, TRIP12
